microRNA set: mir-15
Species: Sus scrofa
Database: miEAA, miRBase Family precursor

microRNAs (5):
ssc-mir-195, ssc-mir-16-2, ssc-mir-15a, ssc-mir-16-1, ssc-mir-15b
